Relations of Homo sapiens UBXN10 in MSigDB transcription factor motif sets, through Pathway Commons

UBXN10 has its expression controlled by ARNT; CEBPA; CRX; EGR1; EGR2; ETS2; FOXA2; FOXD1; FOXF2; FOXI1; GATA1; GATA2; GTF2A1; GTF2A2; HIF1A; HNF1A; JUN; MAX; MECOM; MEF2A; MEIS1; MYC; MYOD1; NFE2L1; NKX2-1.
UBXN10 has its expression controlled by NR1H4; RFX1; SMAD1; TAL1; TCF3; TCF4; VSX1; ZEB1.